dUMP kinase activity
Aspergillus nidulans FGSC A4, Gene Ontology annotations

Catalysis of the reaction: ATP + dUMP = ADP + dUDP.

Identifier: GO:0120136
Synonyms: ATP:dUMP phosphotransferase activity; deoxyuridine monophosphate kinase activity; dUMP-kinase activity
Parent terms: is a deoxynucleoside phosphate kinase activity, ATP as phosphate donor
Aspect: molecular function
Evidence codes: IBA biological aspect of ancestor

Genes annotated directly (1):
- ANIA_08213 (bifunctional thymidylate/uridylate kinase): enables, IBA
